Organism: Homo sapiens
Source: Harmonizome dataset GO Biological Process Annotations 2025
Set type: biological process
Association: gene-biological process associations from curated gene annotations
Measurement: association by literature curation

Genes (34):
IL2, PDCD1LG2, IGF1, ICOSLG, RPS3, IL12RB1, IL23A, IGF2, PPP3CA, CD274, IL12B, PYCARD, TMIGD2, AGER, HHLA2, IGFBP2, BTN2A2, HMGB1, IDO1, IL18, FOXP3, CD24, CRTAM, IL23R, LGALS9,
RC3H1, PRKAR1A, SCRIB, PRNP, CLCF1, FADD, RIPK3, LILRB4, TNFSF9

Gene list: regulation of activated T cell proliferation
Any process that modulates the frequency, rate or extent of activated T cell proliferation. (Gene Ontology, GO_0046006)
Link: http://amigo.geneontology.org/amigo/term/GO:0046006
